Organism: Mus musculus
Source: Gene Ontology annotations
Aspect: molecular function
Evidence codes: IBA biological aspect of ancestor; IEA electronic annotation; ISO sequence orthology; ISS sequence or structural similarity

Genes annotated directly (1):
- Cyp27a1 (cytochrome P450, family 27, subfamily a, polypeptide 1): enables, ISS; IBA; ISO; IEA

GO term: cholesterol 26-hydroxylase activity
Catalysis of the reaction: cholesterol + H+ NADPH + O2 = 26-hydroxycholesterol + H2O + NADP+.
Identifier: GO:0031073
Parent terms: is a steroid hydroxylase activity; is a oxidoreductase activity, acting on paired donors, with incorporation or reduction of molecular oxygen, another compound as one donor, and incorporation of one atom of oxygen
